Organism: Homo sapiens
Source: Enrichr library PFOCR Pathways 2023
Set type: genes read from a pathway figure of a published paper
Resource: https://pfocr.wikipathways.org/

Genes (133):
ERCC2, BAX, RAD51C, FEN1, EXO1, RAD17, FANCA, EGFR, DDX5, MSH2, NEIL1, PPM1D, POLB, XPA, PRKDC, MBD4, ERCC6, YWHAH, FANCD2, DDX17, CCNB1, CDK6, LIG1, CCNB1-PS, NEIL3,
SMUG1, SP1, SERPINB5, DYRK2, POLR2A, XPC, CREB1, CASP8, CREB3L4, EP300, TP53, ZNF350, CDK4, GPS2, RFC2, BID, PTEN, XRCC2, STEAP3, IRF9, ARFGEF2, POLE, CDC25C, CCNH, ATM,
ATR, TRP63, MDC1, PALB2, UNG, CDKN2D, MDM2, DDB2, AREG, LIG3, ZMAT3, MUS81, POLL, FDXR, XRCC1, RAD54B, MYC, BACH1, MYT1, FANCB, PCNA, NUCLEOLIN, TERF2, TDG, GADD45A,
TDG-PS, CDC42, TRAF2, DDB1, SFN, RAD9A, CDK2, RPRM, CDC25A, BRIP1, CDKN2A, KAT5, HIPK2, ATF1-PS, DROSHA, XRCC3, XAB2, CARD16, COPS2, PRH2, HMGB1, RAD51D, MSH6, TNFRSF10B, NEIL2,
PIDD1, SIAH1, MRE11, FANCL, ATF1, HDAC1, CARM1, NBN, MPG, RAD52, MSH3, BRCA2, ATF2, PERP, ATF4, CD82, JUN, CREBBP, BLM, CHEK2, CREB3, RAD54L, MLH1, RAD51, MUTYH,
CDK1, FANCE, RAD50, BRCA1, H2AX, YWHAB, TP63, SESN1

Gene set: PMC7970325 F10
Study: PMC7970325
